Organism: Danio rerio
Source: FishEnrichr library Anatomy GeneRIF
Set type: genes linked to the term through PubMed papers that mention both

Genes (27):
- kiss1 (KiSS-1 metastasis suppressor)
- kiss2 (kisspeptin 2)
- satb2 (SATB homeobox 2)
- s100b (S100 calcium binding protein, beta (neural))
- spred2b (sprouty related EVH1 domain containing 2b)
- nrp2b (neuropilin 2b)
- ntn1a (netrin 1a)
- ptprfa (protein tyrosine phosphatase receptor type Fa)
- klf7a (KLF transcription factor 7a)
- anos1b (anosmin 1b)
- cyp19a1a (cytochrome P450 family 19 subfamily A member 1a)
- gata4 (GATA binding protein 4)
- 192346
- cyp19a1b (cytochrome P450 family 19 subfamily A member 1b)
- gdf6a (growth differentiation factor 6a)
- ntn1b (netrin 1b)
- cdh2 (cadherin 2, type 1, N-cadherin (neuronal))
- klf6a (KLF transcription factor 6a)
- galr2b (galanin receptor 2b)
- meox1 (mesenchyme homeobox 1)
- 799086
- pvalb7 (parvalbumin 7)
- sox2 (SRY-box transcription factor 2)
- chuk (component of inhibitor of nuclear factor kappa B kinase complex)
- anos1a (anosmin 1a)
- nrp1a (neuropilin 1a)
- fgf16 (fibroblast growth factor 16)

Gene list: telencephalon
